# AIRE (autoimmune regulator)

Organism: Homo sapiens
Source: ChEA3 tissue library, cervix
Content: genes co-expressed with the factor in samples of this tissue

Co-expressed genes (300):
RP11-62E14.2, RP11-52B19.1, GABRA1, RPL7AP11, SLC7A13, AC093107.7, RPL13P2, RP11-333A23.2, GPR26, RPL19P20, RPS15P5, RPLP1P13, PON1, RP11-147K6.1, RPL8P2, AC013429.4, RP11-757G14.3, UBA52P3, RP11-1109M24.13, RP1-313L4.4, ARPC3P2, RPS8P10, RPL17P25, RP13-383K5.4, CTD-2370N5.3,
RPS3AP35, AC093166.1, RP1-228H13.2, RP11-696L21.2, RP5-1107A17.2, RP11-112N19.1, TERF1P1, FAM120A2P, TERF1P3, RP11-310A13.2, TERF1P4, RP11-701I24.1, CTD-2651B20.2, RPS23P3, RP11-235D19.2, RPL35AP19, NDUFB5P1, HMGB1P29, RP11-478B9.2, AP000641.1, ZNF728, RP11-781E19.1, RP11-51L5.2, RPS17P13, RP11-297B17.2,
RPL35AP26, RP11-864J10.2, NRBF2P1, TLX1, RP11-983G14.3, HNRNPCP8, AP000343.1, UBE3AP2, RP11-288G3.3, RP11-478H16.1, RPL21P12, TRAV27, ASB15, CHORDC2P, RP11-7G12.1, RPL21P133, RPS3AP4, ZNF723, RPL21P17, RP11-366M4.1, RP11-543B16.1, YWHAZP2, RP11-32B5.1, RPL5P5, RPL7P12,
RP11-69M1.3, TRGV8, RP11-395C3.1, RPL10L, HMGB2P1, MTATP8P1, RP11-311P8.2, ZNF534, RHOXF2, RPL37P23, SNX29P1, CYTL1, HSPD1P5, RPL7AP58, CENPCP1, RPS15AP1, NPM1P12, NPM1P21, OOEP, RP11-80I15.1, SLC67A1-AS, AP000568.2, AP1B1P1, TREX2, TRIM63,
FRG2B, COX20P1, AC007365.4, RPL21P71, PROCA1, ZNF613, RPL5P8, DEGS2, RP11-729L2.2, AC007969.5, RPS6P16, HMGN2P6, RP11-39C10.1, KRT18P59, ZNF559-ZNF177, ADAM3A, RPL13AP3, RPL34P6, KRABD1, RP11-120J4.1, BTN2A3P, RPL30P5, RP11-288E14.2, RPL12P16, YWHAZP5,
HNRNPA1P35, C16orf86, CNTD1, HSPD1P1, TPM3P7, RPL4P3, WNK3, CTD-2510F5.6, AC074117.13, THUMPD2, RP11-296A18.5, MTCO3P21, RBP7, AF224669.3, TERF1, FCGR1CP, SRRM1P3, PIPSL, RPS19P1, RP11-629B11.4, RPS15AP25, SHCBP1L, RPL34P31, RP4-641G12.4, RP11-163E9.2,
MYL6P1, RP11-229A12.2, ADGRE1, RASSF4, RPL5P1, AC006335.11, RP11-591L14.1, RNASE1, RNF103-CHMP3, ZHX1-C8orf76, MERTK, RPS7P4, RPL34P21, RPL9P28, TREM2, CLDN16, GCSAML, C19orf38, PPIAL4F, GAB3, SPINK2, RP3-417G15.1, MTCO1P24, NECAB2, TRIM62,
CBLN2, SEPTIN7P7, RP11-832N8.1, TIMM8B, RP11-571F15.3, RP11-264F23.1, C12orf71, RPS24P6, RPL21P129, RP11-157L10.1, RPL26P35, RP11-389O22.4, RP11-275F13.3, BAGE2, RP11-668G10.2, RPL36AP26, RPS10P28, RP11-313P13.4, RNF111, EXOSC3P1, MTND6P4, UBE3D, RNF175, PTMAP4, NLRC4,
RPL13AP6, ACOX3, RPL21P120, ASPHD2, AC008753.3, IARS2P1, FRG2, IBSP, VENTXP4, HLA-DQB1, RP11-1072N2.2, SCG5, AC007383.6, RP11-85G20.1, APH1B, RP11-864G5.1, LPAL2, MSNP1, PRICKLE4, DENND1C, RP11-685B14.1, RP3-507I15.1, RP11-567M21.3, RP11-460N11.2, RPS4XP1,
TERF1P5, RNF25, AC009302.2, RP5-961K14.2, RP11-690D19.1, RPL21P66, HRH4, AC068657.2, FMO1, L3MBTL4, PHAF1, SLC26A3, TNFRSF17, RP11-465N4.2, RPL17-C18orf32, RPL7AP10, NANOGNB, ZNF117, NALF1, RP11-302I18.1, RPL26P37, CEP162, DYNLT2B, RPL21P103, TCHP,
RPL35P5, RP11-824M15.3, ZNF90P1, BRDT, RP11-529H20.3, RNF34, RP11-382A20.1, DRC7, HPN, RPL35AP35, GABRA2, RP1-34B20.4, NACA4P, ST3GAL5, TFB1M, RPS4XP11, S1PR2, ANAPC11, SULT1E1, CCDC144CP, RP5-988G15.1, LRRK2, RP11-347H15.5, NPM1P22, NAT16,
RPS2P32, RP11-3D23.1, RPL18AP16, DLEU7, H3-5, UBA52P7, ATP1B4, RP5-867C24.1, ACOT13, IL17F, CTD-2248H3.1, TMEM39B, GP5, TUBAP2, CEACAM22P, PRDM7, FES, SPI1, CASP1P2, MT3, CIROZ, RP11-805L22.2, CEP63, RP11-1217F2.1, F2RL2
